Dyskinesia, Drug-Induced
Homo sapiens, Comparative Toxicogenomics Database

Identifier: MESH:D004409

Marker or mechanism genes (10):
- PDYN (prodynorphin): PMID 21737418, 9767399
- PENK (proenkephalin): PMID 9767399
- GAD1 (glutamate decarboxylase 1): PMID 9767399
- CAT (catalase): PMID 19109989
- DRD2 (dopamine receptor D2): PMID 10534246, 14629710, 7845605
- DRD1 (dopamine receptor D1): PMID 10858612, 16982285, 19520364, 7845605
- HOMER1 (homer scaffold protein 1): PMID 24126708
- DRD3 (dopamine receptor D3): PMID 20945430
- FOSB (FosB proto-oncogene, AP-1 transcription factor subunit): PMID 17219962
- RGS9 (regulator of G protein signaling 9): PMID 18160641, 24663062

Therapeutic target genes (6):
- RASGRF1 (Ras protein specific guanine nucleotide releasing factor 1): PMID 21115823
- RGS9 (regulator of G protein signaling 9): PMID 18160641, 24663062
- CCK (cholecystokinin): PMID 2320253
- GCH1 (GTP cyclohydrolase 1): PMID 15659429
- GDNF (glial cell derived neurotrophic factor): PMID 11168568
- TH (tyrosine hydroxylase): PMID 15659429
